transcription elongation-coupled chromatin remodeling
Macaca mulatta, Gene Ontology annotations

A chromatin remodeling process that reestablishes the chromatin structure following the passage of RNA polymerase II during transcription elongation, thus preventing cryptic transcription initiation.

Identifier: GO:0140673
Synonyms: co-transcriptional chromatin reassembly; euchromatin maintenance during transcription elongation; maintenance of chromatin integrity during transcription elongation by RNAPII; maintenance of transcriptionally active chromatin during transcription elongation; transcription elongation coupled chromatin remodeling; transcriptional elongation-coupled chromatin remodeling
Parent terms: is a chromatin remodeling; part of transcription elongation by RNA polymerase II
Aspect: biological process
Evidence codes: IBA biological aspect of ancestor; IEA electronic annotation

Genes annotated directly (1):
- ZMYND11 (zinc finger MYND-type containing 11): involved in, IBA

Genes annotated directly: involved in, IEA (11):
CDK9, SSRP1, IWS1, SUPT4H1, SUPT6H, BRD3, BRD2, ASF1B, SART3, ASF1A, HIRA

Genes annotated directly: involved in, IBA; IEA (4):
EPOP, GLYR1, SUPT16H, USP15
